Organism: Homo sapiens
Source: ChEA3 tissue library, innate immunity
Content: genes co-expressed with the factor in samples of this tissue

Co-expressed genes (300):
WIZ, DAZAP1, CNOT3, SNAPC4, TBC1D10B, ATXN2L, CIC, KMT2B, PRR12, U2AF2, SETD1A, SAMD4B, ERF, GSK3A, FBRSL1, MGRN1, FIZ1, SNRNP70, NACC1, REXO1, ZBTB7A, FBRS, ZNF865, MBD6, AL589743.1,
SCAF1, MAP2K7, IRF2BP1, STRN4, MLLT1, PRRC2A, UBALD1, SF3A2, BRD4, MLLT6, DDA1, TRIR, PRR14, RP11-274B21.2, MPZ, TAOK2, SAMD10, OLIG2, AC009065.1, CAPN15, BAG6, NBEAL1, FOXP4, SUPT6H, BICRA,
PDLIM7, KMT2D, RP11-259G18.2, FGFRL1, CHERP, JSRP1, RAB11B, FAM193B, RNF44, PVRIG2P, MYPOP, WASH7P, ZSWIM4, FBXO46, CICP16, MAZ, SCRIB, POM121, SH2B1, HDAC7, DCAF15, DOT1L, GATAD2A, POM121C, ARAP3,
ISL2, CRTC1, PABPN1, PPAN-P2RY11, CSNK1D, RAD23A, ZNF444, PPP1R35, CTD-2369P2.12, ZMIZ2, RP11-384K6.6, FAM193A, NCOR2, AHDC1, UNK, KDM5C, UBALD2, RP11-291L22.9, DVL3, TNRC18, RPL28, SF3B4, SEMA3F, LRP3, CDH24,
MTATP6P1, LOXHD1, CSNK1G2, ARHGDIA, ZBTB7B, NPRL3, SRCAP, MED15, ZNF513, MBD1, TFAP2A, RAB40C, TMEM158, TRIB1, PBX2, PHF12, RP11-206L10.2, ATN1, TAF10, TMEM259, KCTD13, SETD1B, HDGF, TAF1C, SBF1,
AGAP6, OTUD5, TGFB1, SPDYE5, REXO4, ADGRB1, ELANE, BAHCC1, AGRN, EP400, MED12, RP11-96J15.1, CBARP, LENG8, AC021876.4, PHRF1, CDK11B, RFX1, ZNF213, CRTC2, PRCC, KHSRP, SRM, NFIC, CIZ1,
CRAMP1, GMIP, TJAP1, LRCH4, CDK16, TRIM56, NTNG2, GIGYF1, UBE2M, RP11-1259L22.2, CACTIN, HCFC1, SSBP3, DDX39B, ZNF598, PTPN23, MEN1, SH3BP1, HIVEP3, TRAF7, TRIM28, AL365181.1, RP11-802O23.4, KLF3P1, RP3-405J10.2,
PPP1R12C, ZNF384, SYMPK, PRTN3, FAM157A, SUMO2P14, PCNX3, MARK3, DADB-127H9.10, DBF4B, RP11-274B21.4, RPS17, MPO, MT-CO2, DHX34, ADGB, MTND2P28, PPP1R18, CPSF1, RP11-1007J8.1, USP35, HNRNPA1P68, SNRPA, SH3BP2, GTF2IP20,
AP3D1, MTCO1P28, RUSF1, CLK2, MEF2D, GTPBP2, LLNLR-304A6.2, ARHGEF2, RAVER1, TSC22D4, SRRT, PRR22, RTEL1-TNFRSF6B, NTSR1, CTDP1, OR7E94P, GATA2, NPIPB5, HMGA1, SF1, NCDN, TOR4A, ZNF787, SYVN1, GS1-184P14.2,
SENP3, MT-ND1, GPR137, MICALL2, H2AX, CTB-63M22.1, RPL27A, MYC, FBXL13, SACK1H, SIX5, NPIPB3, RTN4RL2, KLHL17, PRKCSH, DTX2P1, IRGQ, PPRC1, CCDC57, PMS2P3, PIP5K1C, CES2, PAK4, GP6, HNRNPUL1,
IGF2BP1, RP3-521E19.3, STX1A, INTS1, KDM6B, SMIM43, PTX4, ZNF777, RP11-872D17.8, C6orf136, RP11-259G18.3, PTOV1, UBQLN4, RP11-299H22.3, AC004980.7, P4HB, INO80B, MT-ND4, INO80E, R3HDM4, ABC13-47488600E17.1, EFHD2, FASN, SPI1, RAB43,
SLC16A3, TIMP1, RPL37A, ANO7, MED25, SDF4, ZC3H7B, ATXN7L3, KRI1, RAPGEFL1, DUXAP9, KNOP1P4, PANX2, PRRT4, CMTM1, PLCB3, AKT1S1, CC2D1A, CEBPE, RNF126, SLC39A7, DEFA1, SFSWAP, MZF1, SPDYE22P

Transcription factor: FBXL19 (F-box and leucine rich repeat protein 19)
